Organism: Mus musculus
Source: MSigDB 2026.2.Mm, GO biological process

Members (49):
Abcb10, Abcb6, Abcb7, Abcc2, Abcg2, Alad, Alas1, Alas2, Ank1, Atp5if1, Bdh2, Blvra, Blvrb, Cox10, Cox15, Cpox, Cyb5r4, Cyp1a1, Cyp1a2, Cyp2a5, Eif2ak1, Fam210b, Fech, Flvcr1, Fxn,
Hebp1, Hemgn, Hmbs, Hmox1, Hmox2, Hnf1a, Hpx, Ireb2, Pgrmc1, Ppox, Rsad1, Slc11a2, Slc48a1, Slc6a9, Slco1a6, Slco1b2, Snx3, Spta1, Sptb, Srrd, Tmem14c, Ugt1a1, Urod, Uros

Set: GOBP_PORPHYRIN_CONTAINING_COMPOUND_METABOLIC_PROCESS
porphyrin-containing compound metabolic process
Exact source: GO:0006778
